microRNA set: hemostasis
Species: Mus musculus
Database: miEAA, miRPathDB GO Biological process mature

microRNAs (1):
- mmu-miR-1905
